Organism: Mus musculus
Source: Gene Ontology annotations
Aspect: biological process
Evidence codes: IBA biological aspect of ancestor; IDA direct assay; IEA electronic annotation; IMP mutant phenotype; ISO sequence orthology; NAS non-traceable author statement

Genes annotated directly (10):
- Cdk2 (cyclin dependent kinase 2): acts upstream of or within, ISO | involved in, IBA; IEA; ISO
- Rif1 (replication timing regulatory factor 1): involved in, IEA; ISO
- Shld2 (shieldin complex subunit 2): involved in, NAS PMID:29656893
- Ppp1ca (protein phosphatase 1 catalytic subunit alpha): acts upstream of or within, ISO | involved in, IEA; ISO
- Rtel1 (regulator of telomere elongation helicase 1): involved in, IMP PMID:22579284
- Shld1 (shieldin complex subunit 1): involved in, NAS PMID:29656893
- Pot1b (protection of telomeres 1B): acts upstream of or within, IDA PMID:17053789
- Mad2l2 (MAD2 mitotic arrest deficient-like 2): involved in, NAS PMID:29656893
- Nbn (nibrin): involved in, IDA PMID:28216226; IEA; ISO
- Shld3 (shieldin complex subunit 3): involved in, NAS PMID:29656893

Complexes and other annotated entities (1):
- Shieldin complex: involved in, NAS PMID:29656893

Further genes annotated to more specific terms (5):
Acd, Apex1, Dclre1b, Terf2, Terf2ip

GO term: telomere maintenance in response to DNA damage
Any process that occur in response to the presence of critically short or damaged telomeres.
Identifier: GO:0043247
Synonyms: DNA damage response, telomere maintenance
Parent terms: is a telomere maintenance; is a DNA damage response
Child terms with annotated genes: protection from non-homologous end joining at telomere (7); telomere maintenance via base-excision repair (1)
